Cell Division
Homo sapiens, miEAA, TAM Function precursor

microRNAs (17):
hsa-let-7d hsa-mir-16-1 hsa-let-7a-2 hsa-mir-27a hsa-mir-124-3 hsa-mir-106b hsa-mir-15a hsa-mir-124-2 hsa-let-7a-1 hsa-let-7c hsa-mir-16-2 hsa-let-7a-3 hsa-let-7i hsa-let-7b hsa-mir-34a hsa-mir-107 hsa-mir-124-1
